Gene list: abnormal mature b cell morphology
Species: Mus musculus (genes given as human orthologs)
Database: Harmonizome dataset MPO Gene-Phenotype Associations
Description: any structural anomaly of the mature form of a B cell, a type of lymphocyte whose defining characteristic is the expression of an immunoglobulin complex (Mammalian Phenotype Ontology, MP_0008171)
Link: http://www.informatics.jax.org/searches/Phat.cgi?id=MP:0008171
Set type: phenotype
Association: gene-phenotype associations from phenotyping studies of knockout mice
Measurement: association by various assays depending on phenotype

Genes (230):
ZBTB1, BMF, TNF, FAS, APOE, NKX2-3, SFN, NFKBID, PTPRC, CD81, AICDA, LILRB4, BCL10, PARVB, ARHGEF1, CD5, NEDD9, FOXP1, PLCL2, IL7R, SYTL1, IL5RA, NFKBIA, PDCD1, FNIP1,
MFNG, ZC3H12A, LAT, AIRE, STK4, SYK, SH2D3C, NBN, MS4A1, IL2RB, BTK, KLHL6, SIAE, ZEB1, BATF, IL5, IKZF1, PRKCB, BCL6, NCKAP1L, ZNF318, EBF1, TNFRSF11A, SPI1, TP53BP1,
CEBPE, MIR210, MIR150, ITK, DAPP1, JCHAIN, IGLL1, MAML1, IL10, FBN1, PTPN6, PRDM1, BCL2, IGKC, MALT1, NR1D2, SEPTIN8, PARP14, PKN1, RIC1, NOTCH2, IL2RG, DLL1, TRAF3, SIGLEC1,
THEMIS, IGHM, CLK1, JAK1, FASLG, MSI2, DOCK2, TNFRSF17, SASH3, HAX1, ATP11C, ICOS, IKZF3, LILRB3, REL, CD72, XRCC6, TLR7, POU2F2, VAV2, RAG1, ESR1, TNIP1, AKAP9, LTA,
IRF8, IL21, TLR8, FCAMR, GNRH1, ACKR3, IFNB1, SPPL2A, TANK, MYB, GAPT, IL2, TNFRSF13C, CYLD, GALNT1, EEF1A2, ARHGEF6, BANK1, RASGRP1, PIK3R1, CD40, PIK3CD, CTCF, TNFSF15, CCR6,
RELA, RAG2, AFF1, NFKBIB, LTBR, SH2D1A, CARD11, IRF4, CXCR4, MADCAM1, MIR155, PIK3AP1, TYROBP, RRAS2, EWSR1, IGHG1, PAX5, CD19, IRF2, PGM3, FLT3, CR2, ABL1, S1PR2, RGS13,
DOCK8, WAS, SH3BP2, ZC3HC1, ARID3A, CD79A, MYSM1, CCDC171, PTGS2, LAIR1, MED18, BACH2, POU2AF1, JAK3, SPNS2, KPTN, ETS1, NFKB2, BMAL1, NPY1R, PFDN1, CD84, UNC93B1, BCL2L11, LTB,
BLNK, CDH17, CD79B, MYT1L, GIT2, PEX3, DLK1, MCF2L, EPS15, IL6ST, PBX1, FCMR, RASSF5, ST6GAL1, PRKDC, FCGR2B, PRKCD, FLI1, MSH2, TNFSF11, PTPRJ, NFKB1, BCL3, CD274, TNFRSF13B,
BIRC3, GPR183, GIMAP1-GIMAP5, SEMA4D, PTPN22, PLCG2, CHRNA9, SH2B2, SIGLEC10, COMMD3-BMI1, RGS1, TRAF3IP2, SAMSN1, LNX1, LYN, BAD, DTX1, CD22, PTPN2, POLB, CDKN2B, SOCS1, AVPR1A, VAV1, TNFSF13B,
DCLRE1C, PNP, CD4, BST1, MTOR
